gephyrin clustering involved in postsynaptic density assembly
Danio rerio, Gene Ontology annotations

The clustering process in which gephyrin molecules are localized to distinct domains in the postsynaptic density as part of postsynaptic density assembly. Gephyrin is a component of the postsynaptic protein network of inhibitory synapses.

Identifier: GO:0097116
Parent terms: is a protein localization to synapse; part of postsynaptic density assembly
Aspect: biological process
Evidence codes: IBA biological aspect of ancestor

Genes annotated directly: involved in, IBA (4):
- nrxn1a (neurexin 1a)
- nrxn1b (neurexin 1b)
- nrxn3a (neurexin 3a)
- nrxn3b (neurexin 3b)
